Organism: Homo sapiens
Source: DGIdb

Targets (10):
- ADRA1A (adrenoceptor alpha 1A): inhibitor; ChEMBL
- ADRA1B (adrenoceptor alpha 1B): inhibitor; ChEMBL
- ADRA1D (adrenoceptor alpha 1D): inhibitor; ChEMBL
- ADRA2A (adrenoceptor alpha 2A): inhibitor; ChEMBL
- ADRA2B (adrenoceptor alpha 2B): inhibitor; ChEMBL
- ADRA2C (adrenoceptor alpha 2C): inhibitor; ChEMBL
- ALDH1A1 (aldehyde dehydrogenase 1 family member A1): DTC
- HIF1A (hypoxia inducible factor 1 subunit alpha): DTC
- KCNH2 (potassium voltage-gated channel subfamily H member 2): DTC
- NFE2L2 (NFE2 like bZIP transcription factor 2): DTC

Compound: PHENOXYBENZAMINE HYDROCHLORIDE
